Organism: Homo sapiens
Source: Harmonizome dataset GO Biological Process Annotations 2015
Set type: biological process

Genes (208):
ACTL6A, APBB1, ARID4A, ARID4B, ASH1L, ASH2L, ATAT1, ATF2, ATP7A, BAG6, BAZ2A, BCL11A, BLOC1S1, BRCA2, BRD1, BRD4, BRD8, BRPF1, BRPF3, CAMKMT, CBX4, CDYL, CHD5, CLOCK, CPA4,
CREBBP, CRTC2, CTH, CTR9, CXXC1, DHPS, DMAP1, DNAAF10, DOHH, DOT1L, DPY30, DR1, EEF2KMT, EGR2, EHMT1, EHMT2, EIF5A, EIF5A2, ELP3, ELP4, EP300, EP400, EPC1, EYA1, EZH1,
EZH2, GTF3C4, HAT1, HCFC1, HDAC4, HDAC6, HDAC9, IFIH1, ING3, ING4, ING5, IRF4, IVL, JADE1, JADE2, JADE3, JMJD6, KANSL1, KANSL2, KANSL3, KAT14, KAT2A, KAT2B, KAT5, KAT6A,
KAT6B, KAT7, KAT8, KDM3A, KDM6A, KMT2A, KMT2B, KMT2C, KMT2D, KMT2E, KMT5A, KMT5B, KMT5C, LDB1, LEF1, MAP3K7, MBD3, MBIP, MCRS1, MDM2, MEAF6, MECP2, MED24, MEN1, METTL21A,
METTL21C, MORF4L1, MSL1, MSL2, MSL3, MUL1, MYOD1, NAA50, NAA60, NAT8, NAT8B, NCOA1, NCOA2, NCOA3, NSD1, NSD2, NSD3, NSMCE2, OGA, OGT, PAXIP1, PCGF2, PER1, PHF20, PIAS1,
PIAS2, PIAS3, PIAS4, POLE3, POLE4, POR, PRDM2, PRDM5, PRDM6, PRDM7, PRDM8, PRDM9, RANBP2, RBBP5, RNF212, RTF1, RUVBL1, RUVBL2, SAE1, SAP130, SENP1, SENP2, SENP5, SENP6, SETD1A,
SETD1B, SETD2, SETD3, SETD6, SETD7, SETDB1, SETDB2, SETMAR, SGF29, SIRT1, SIRT2, SIRT3, SIRT4, SIRT5, SKIC8, SMARCA4, SMYD1, SMYD2, SMYD3, SPI1, SRCAP, SUMO1, SUMO2, SUMO3, SUMO4,
SUPT3H, SUPT7L, SUV39H1, SUV39H2, TADA1, TADA2A, TADA3, TAF1, TAF10, TAF1L, TAF5, TAF5L, TAF6L, TAF9, TCF3, TET2, TET3, TGM2, TOPORS, TRIM16, TRIM28, TRPM4, TRRAP, UBA2, UBE2I,
USP22, USPL1, VCPKMT, WDR5, WDR82, YEATS2, YEATS4, ZNF335

Gene set: peptidyl-lysine modification
The modification of peptidyl-lysine. (Gene Ontology, GO_0018205)
Link: http://amigo.geneontology.org/amigo/term/GO:0018205
